Organism: Homo sapiens
Source: ChEA3 tissue library, pancreas
Content: genes co-expressed with the factor in samples of this tissue

Co-expressed genes (300):
RHOG, RBP7, NPRL3, PFN1, RGS19, CSK, GRK6, CGAS, E2F2, RBM38, RFLNB, ZNF296, CFL1, CCDC102A, MLST8, NAP1L4, COTL1, DCPS, NME4, SARS2, KIF22, RP11-686D22.3, TACC3, BANP, TEDC2,
FUOM, RPLP2, ARMC7, POLA2, NFATC1, ORAI1, U2AF2, H2AX, PYCARD, ARRB2, GPR137, SGF29, SRM, NEIL3, RILP, NOC2L, ANXA2R, RP11-686D22.7, CENPO, SKA3, BCKDK, MRPS12, UBAP2, TYMS, NMRAL1,
CCDC137, SAC3D1, GATA2, CTPS1, HOXB7, PUS1, CABYR, MYBL1, ADISSP, PSRC1, BATF3, DNMT1, MGME1, KIF24, RBL1, PPP1CA, KIF15, MUS81, STIL, SF3B4, TAF10, ZNF215, NSUN5, RNH1, NETO2,
CDCA8, FAM53A, IGFLR1, SF1, UCP2, FAM110A, ZNF511, KNL1, PLK1, BRME1, NDE1, CMTM1, PLEKHF1, PAGR1, NCAPH, TMEM156, EED, GRHPR, DRAP1, CDCA5, SNX15, MAP3K14, HYLS1, PIK3CD, KIF4A,
PEX14, UBE2I, MSRB1, SLFN12, ENO3, FADD, WDR62, PPAN, ACTB, ORC1, DNA2, KCTD5, DAXX, SPAG5, MRTO4, UBE2J2, EHD1, BLM, RRN3P2, DNAJC9, UBXN1, QTGAL, NADK, PYCR2, ADRM1,
FNBP1, CCNE1, SH3BGRL3, CHMP6, RRS1, E2F1, RBM42, RAD54L, MRPL11, ATF5, GPIHBP1, BRIP1, PTMA, MRPL28, ZWINT, RITA1, ESPL1, KDM8, ACD, DDX56, VSTM1, SLC25A10, TPX2, MCM5, PXN,
FBXO6, DHX37, C19orf47, CDCA7L, CDC20, HMX2, NUBP1, PUSL1, PRC1, DDX54, GTSE1, NTAN1, WDR76, MCOLN2, HSF2BP, DTYMK, CPNE2, DPH2, IKBKG, TBC1D31, ARMC6, GINS1, CENPH, MRPL12, RP11-55J15.2,
SNX8, FAU, ARHGEF39, MCM2, MYB, CCNF, RBPMS2, UNKL, PRIM1, POLE2, EIF3G, LYAR, PRELID1, ZNF408, SNRNP25, RNASEH2A, NINJ2, CCDC34, MRPS34, TSPAN4, DDIAS, MELK, RNF166, RIC8A, AC090505.5,
BIRC5, CHAF1A, HSPBP1, ALKBH2, FAAP24, SGO1, CCNJL, TRIP13, SLC35F2, PELP1, MYBBP1A, SUV39H1, TRIM28, TCOF1, AC112497.1, PTDSS2, KIFC1, HENMT1, DLX2, KIF23, OPRL1, PDE6G, MAEA, STARD5, YIF1B,
MAD1L1, HASPIN, KIF2C, POLR2E, SGO2, NOC4L, SH2D5, EEF1D, CHEK1, FAM81A, PAF1, THOC6, STK32C, FOXRED1, MAP4K2, EXOSC10, TWF2, CEND1, KLHL14, PRKAR1B, PPP4C, ISL2, PA2G4, BUB1B, SATB2,
CRYBG1, PKMYT1, CAPN11, PEX10, MRGBP, MYBL2, POLE4, ALYREF, HELLS, EZH2, TMEM39B, ARHGAP17, TNIP2, ICAM3, AURKAIP1, STK4, PRR13, AFAP1L2, RAD51, SLC25A43, MRPL38, S1PR5, CPTP, GRWD1, E2F4,
ZIC5, CKAP2L, INCENP, VAX1, PRIM2, NAA10, ACOT7, SLC25A11, WRAP53, EOMES, SLFNL1, UBE2S, HJURP, RNF26, C17orf67, BANF1, E2F8, RPUSD4, SAMD1, ISOC2, CDCA4, TIMELESS, GNG5, ARRB1, ROPN1L

Transcription factor: NFYC (nuclear transcription factor Y subunit gamma)
